Organism: Macaca mulatta
Source: Gene Ontology annotations
Aspect: biological process
Evidence codes: IEA electronic annotation

Genes annotated directly (2):
- PAQR3 (progestin and adipoQ receptor family member 3): involved in, IEA
- PLIN5 (perilipin 5): involved in, IEA

GO term: negative regulation of peroxisome proliferator activated receptor signaling pathway
Any process that stops, prevents, or reduces the frequency, rate or extent of the peroxisome proliferator activated receptor signaling pathway.
Identifier: GO:0035359
Synonyms: negative regulation of peroxisome proliferator activated receptor signalling pathway; negative regulation of peroxisome proliferator-activated receptor signaling pathway; negative regulation of PPAR signaling pathway
Parent terms: is a regulation of peroxisome proliferator activated receptor signaling pathway; is a negative regulation of intracellular signal transduction
Regulates: negatively regulates peroxisome proliferator activated receptor signaling pathway
